Organism: Homo sapiens
Source: miEAA, GO Annotations indirect mature

microRNAs (559):
hsa-miR-1324 hsa-miR-4311 hsa-miR-548j-5p hsa-miR-6506-5p hsa-miR-6891-5p hsa-miR-7977 hsa-miR-4465 hsa-miR-520h hsa-miR-339-3p hsa-miR-2278 hsa-miR-548x-3p hsa-miR-342-5p hsa-miR-3184-5p hsa-miR-515-5p hsa-miR-548n hsa-miR-6741-3p hsa-miR-3130-3p hsa-miR-320c hsa-miR-769-5p hsa-miR-6809-3p hsa-miR-548aq-3p hsa-miR-766-5p hsa-miR-4722-5p hsa-miR-4763-5p hsa-miR-4496
hsa-miR-20b-5p hsa-miR-3180 hsa-miR-4772-3p hsa-miR-374b-5p hsa-miR-128-1-5p hsa-miR-6758-3p hsa-miR-6867-5p hsa-miR-548ar-5p hsa-miR-548ae-5p hsa-miR-4468 hsa-miR-548ae-3p hsa-miR-6893-5p hsa-miR-5194 hsa-miR-4747-5p hsa-miR-5695 hsa-miR-548y hsa-miR-5094 hsa-miR-3140-3p hsa-miR-548ah-5p hsa-miR-3158-5p hsa-miR-526b-3p hsa-miR-3609 hsa-miR-3942-5p hsa-miR-924 hsa-miR-3973
hsa-miR-5692c hsa-miR-548ba hsa-miR-4638-5p hsa-miR-6715b-3p hsa-miR-5692b hsa-miR-1261 hsa-miR-618 hsa-miR-152-3p hsa-miR-6715b-5p hsa-miR-20a-5p hsa-miR-107 hsa-miR-125a-3p hsa-miR-1321 hsa-miR-122-5p hsa-miR-6894-5p hsa-miR-744-3p hsa-miR-5193 hsa-miR-519d-5p hsa-miR-32-5p hsa-miR-6851-5p hsa-miR-103a-3p hsa-miR-5196-5p hsa-miR-512-3p hsa-miR-3689d hsa-miR-513c-3p
hsa-miR-6870-5p hsa-miR-6840-3p hsa-miR-887-5p hsa-miR-150-5p hsa-miR-548i hsa-miR-4736 hsa-miR-6836-5p hsa-miR-4477b hsa-miR-4284 hsa-miR-620 hsa-miR-940 hsa-miR-429 hsa-miR-484 hsa-miR-519e-5p hsa-miR-6825-5p hsa-miR-4723-5p hsa-miR-3661 hsa-miR-3934-5p hsa-miR-520g-3p hsa-miR-513a-3p hsa-miR-6787-5p hsa-miR-658 hsa-miR-4683 hsa-miR-6799-5p hsa-miR-1281
hsa-miR-4680-5p hsa-miR-455-3p hsa-miR-655-3p hsa-miR-1224-3p hsa-miR-3606-3p hsa-miR-4645-5p hsa-miR-4457 hsa-miR-4528 hsa-miR-631 hsa-miR-221-3p hsa-miR-297 hsa-miR-320d hsa-miR-548bb-5p hsa-miR-16-5p hsa-miR-26a-5p hsa-miR-3652 hsa-miR-548a-5p hsa-miR-4731-5p hsa-miR-208b-5p hsa-miR-6813-3p hsa-miR-4725-3p hsa-miR-671-5p hsa-miR-6783-3p hsa-miR-2681-5p hsa-miR-7515
hsa-miR-30e-3p hsa-miR-30c-1-3p hsa-miR-7-1-3p hsa-miR-1252-5p hsa-miR-4740-3p hsa-miR-3663-3p hsa-miR-5697 hsa-miR-218-2-3p hsa-miR-548ab hsa-miR-4728-3p hsa-miR-9-3p hsa-miR-520c-3p hsa-miR-199a-3p hsa-miR-548ak hsa-miR-935 hsa-miR-455-5p hsa-miR-6510-5p hsa-miR-4703-5p hsa-miR-1238-3p hsa-miR-7-2-3p hsa-miR-761 hsa-let-7c-5p hsa-miR-548c-3p hsa-miR-548m hsa-miR-143-3p
hsa-miR-4791 hsa-miR-548as-5p hsa-miR-627-5p hsa-miR-6794-5p hsa-miR-3611 hsa-miR-6731-5p hsa-miR-675-5p hsa-miR-6734-3p hsa-miR-9-5p hsa-miR-670-3p hsa-miR-3196 hsa-miR-627-3p hsa-miR-151a-3p hsa-miR-939-3p hsa-miR-1827 hsa-miR-665 hsa-miR-5580-3p hsa-miR-4635 hsa-miR-3662 hsa-miR-6748-3p hsa-miR-548ah-3p hsa-miR-149-3p hsa-miR-4472 hsa-miR-200c-3p hsa-miR-15b-5p
hsa-miR-424-5p hsa-miR-30b-3p hsa-miR-1914-3p hsa-miR-6821-3p hsa-miR-548d-5p hsa-miR-10a-5p hsa-miR-143-5p hsa-miR-6894-3p hsa-miR-6749-3p hsa-miR-4500 hsa-miR-5787 hsa-miR-4779 hsa-miR-8084 hsa-miR-106b-5p hsa-miR-3065-5p hsa-miR-3665 hsa-miR-1255b-5p hsa-miR-30d-5p hsa-miR-548b-5p hsa-miR-212-5p hsa-miR-3664-5p hsa-miR-6862-3p hsa-miR-5588-3p hsa-miR-495-3p hsa-miR-1273h-5p
hsa-miR-562 hsa-miR-6798-5p hsa-miR-520e-3p hsa-miR-491-5p hsa-miR-548ay-5p hsa-miR-6722-3p hsa-miR-190a-3p hsa-miR-3908 hsa-miR-6737-5p hsa-miR-208a-5p hsa-miR-6828-5p hsa-miR-5000-5p hsa-miR-5690 hsa-miR-377-3p hsa-miR-511-3p hsa-miR-1285-3p hsa-miR-5011-5p hsa-miR-1915-5p hsa-miR-6078 hsa-miR-548aj-3p hsa-miR-372-3p hsa-miR-125b-5p hsa-miR-17-3p hsa-miR-6769a-5p hsa-miR-877-5p
hsa-miR-4423-5p hsa-miR-3927-5p hsa-miR-339-5p hsa-miR-764 hsa-miR-93-3p hsa-miR-6742-5p hsa-miR-4505 hsa-miR-3180-3p hsa-miR-4728-5p hsa-let-7i-5p hsa-miR-612 hsa-miR-3151-5p hsa-let-7d-5p hsa-miR-2467-3p hsa-miR-6796-5p hsa-miR-4691-5p hsa-miR-3612 hsa-miR-6763-3p hsa-miR-30d-3p hsa-miR-181a-5p hsa-miR-383-3p hsa-miR-4756-5p hsa-miR-6788-5p hsa-miR-302e hsa-miR-193b-5p
hsa-miR-4466 hsa-miR-93-5p hsa-miR-3622a-3p hsa-miR-3976 hsa-miR-361-5p hsa-miR-148b-3p hsa-miR-7162-3p hsa-miR-497-5p hsa-miR-2861 hsa-miR-6883-3p hsa-miR-624-3p hsa-miR-186-3p hsa-miR-6132 hsa-miR-619-5p hsa-miR-6785-5p hsa-miR-4429 hsa-miR-7111-5p hsa-miR-4299 hsa-miR-623 hsa-miR-3162-3p hsa-miR-374c-5p hsa-miR-548am-5p hsa-miR-500b-3p hsa-miR-3165 hsa-miR-4770
hsa-miR-320a-3p hsa-miR-183-5p hsa-miR-615-5p hsa-miR-2115-3p hsa-miR-6780b-5p hsa-miR-8085 hsa-miR-3667-3p hsa-miR-4710 hsa-miR-526b-5p hsa-miR-1270 hsa-miR-7850-5p hsa-miR-5583-3p hsa-miR-4478 hsa-miR-3116 hsa-miR-4517 hsa-miR-584-5p hsa-miR-6838-5p hsa-miR-4269 hsa-miR-128-2-5p hsa-miR-660-3p hsa-miR-145-5p hsa-miR-331-3p hsa-miR-3187-5p hsa-miR-545-5p hsa-miR-4781-3p
hsa-miR-5089-5p hsa-miR-4738-3p hsa-miR-7160-5p hsa-miR-148a-3p hsa-miR-6746-5p hsa-miR-548q hsa-miR-4463 hsa-miR-3200-3p hsa-miR-4252 hsa-miR-214-3p hsa-miR-203b-3p hsa-miR-4739 hsa-miR-519d-3p hsa-miR-4692 hsa-miR-299-3p hsa-miR-6738-5p hsa-miR-877-3p hsa-miR-4486 hsa-miR-3619-5p hsa-miR-21-5p hsa-miR-6852-5p hsa-miR-3173-3p hsa-miR-374a-5p hsa-miR-6819-5p hsa-miR-454-5p
hsa-miR-1255a hsa-miR-192-5p hsa-miR-378a-5p hsa-miR-548ag hsa-miR-567 hsa-miR-1911-3p hsa-miR-548ad-5p hsa-miR-6802-3p hsa-miR-423-5p hsa-miR-4787-5p hsa-miR-520d-3p hsa-miR-4714-5p hsa-miR-7158-3p hsa-miR-222-3p hsa-miR-873-5p hsa-miR-6866-5p hsa-miR-4501 hsa-miR-4447 hsa-miR-34b-5p hsa-miR-6808-5p hsa-miR-548w hsa-miR-3201 hsa-miR-6131 hsa-miR-1307-3p hsa-miR-556-5p
hsa-miR-3129-5p hsa-miR-1908-5p hsa-miR-640 hsa-miR-548au-5p hsa-miR-541-3p hsa-miR-223-5p hsa-miR-485-5p hsa-miR-548aq-5p hsa-miR-330-5p hsa-miR-4325 hsa-miR-130b-5p hsa-miR-373-3p hsa-miR-29b-1-5p hsa-miR-519c-3p hsa-miR-519a-3p hsa-miR-4786-5p hsa-miR-6790-3p hsa-miR-3689a-3p hsa-miR-30c-2-3p hsa-let-7f-5p hsa-miR-4664-5p hsa-miR-194-5p hsa-miR-6771-5p hsa-miR-218-5p hsa-miR-3135b
hsa-miR-106a-5p hsa-miR-6792-5p hsa-miR-570-5p hsa-miR-6764-5p hsa-miR-3529-3p hsa-miR-130b-3p hsa-miR-6758-5p hsa-miR-3190-3p hsa-miR-493-5p hsa-miR-8056 hsa-miR-4430 hsa-let-7b-5p hsa-miR-24-3p hsa-miR-335-5p hsa-miR-2355-5p hsa-miR-4531 hsa-miR-6890-3p hsa-miR-3678-3p hsa-miR-92a-3p hsa-miR-30a-3p hsa-miR-6753-5p hsa-miR-551b-5p hsa-miR-6769b-5p hsa-miR-6715a-3p hsa-miR-6784-3p
hsa-miR-195-5p hsa-miR-1257 hsa-miR-6811-3p hsa-miR-302a-3p hsa-miR-650 hsa-miR-4726-3p hsa-miR-22-3p hsa-miR-548j-3p hsa-miR-1915-3p hsa-miR-6883-5p hsa-miR-3202 hsa-miR-4757-5p hsa-miR-6888-5p hsa-miR-6744-5p hsa-miR-98-5p hsa-miR-5189-5p hsa-miR-370-5p hsa-miR-378a-3p hsa-miR-1909-3p hsa-miR-26b-5p hsa-miR-1294 hsa-miR-4521 hsa-miR-6860 hsa-miR-758-5p hsa-miR-1297
hsa-miR-100-5p hsa-miR-5004-3p hsa-let-7a-5p hsa-miR-4796-3p hsa-miR-6088 hsa-miR-6847-3p hsa-miR-559 hsa-miR-6747-5p hsa-miR-548ap-5p hsa-miR-6501-5p hsa-miR-1304-3p hsa-miR-6884-5p hsa-miR-186-5p hsa-miR-5698 hsa-miR-548h-5p hsa-miR-6165 hsa-miR-6812-5p hsa-miR-542-3p hsa-miR-320b hsa-miR-203a-3p hsa-miR-124-3p hsa-miR-3614-5p hsa-miR-506-3p hsa-miR-6778-3p hsa-let-7g-5p
hsa-miR-6783-5p hsa-miR-34c-5p hsa-miR-302c-3p hsa-miR-326 hsa-miR-155-5p hsa-miR-1277-5p hsa-miR-7153-3p hsa-miR-548c-5p hsa-miR-4662a-5p hsa-miR-4753-3p hsa-miR-1343-3p hsa-miR-3617-3p hsa-miR-6744-3p hsa-miR-514a-5p hsa-miR-6134 hsa-miR-6742-3p hsa-miR-504-3p hsa-miR-206 hsa-miR-17-5p hsa-miR-5579-5p hsa-miR-200b-3p hsa-miR-378g hsa-miR-4485-5p hsa-miR-3192-5p hsa-miR-6514-3p
hsa-miR-1301-3p hsa-miR-6780a-5p hsa-miR-411-5p hsa-miR-4673 hsa-miR-7854-3p hsa-miR-7-5p hsa-miR-5688 hsa-miR-3929 hsa-miR-654-5p hsa-miR-6878-5p hsa-miR-548o-5p hsa-miR-619-3p hsa-let-7e-5p hsa-miR-3924 hsa-miR-520b-3p hsa-miR-1278 hsa-miR-6082 hsa-miR-3065-3p hsa-miR-548ai hsa-miR-4450 hsa-miR-5587-3p hsa-miR-6779-5p hsa-miR-663a hsa-miR-92a-2-5p hsa-miR-608
hsa-miR-7106-5p hsa-miR-4277 hsa-miR-3689c hsa-miR-369-3p hsa-miR-6781-5p hsa-miR-936 hsa-miR-92b-3p hsa-miR-4651 hsa-miR-6816-5p hsa-miR-31-5p hsa-miR-5589-5p hsa-miR-5186 hsa-miR-4536-5p hsa-miR-6857-5p hsa-miR-302b-3p hsa-miR-4716-3p hsa-miR-199b-3p hsa-miR-197-3p hsa-miR-6881-5p hsa-miR-520a-3p hsa-miR-4458 hsa-miR-3178 hsa-miR-589-5p hsa-miR-302d-3p hsa-miR-6499-5p
hsa-miR-6728-3p hsa-miR-584-3p hsa-miR-3148 hsa-miR-661 hsa-miR-6739-5p hsa-miR-519b-3p hsa-miR-6878-3p hsa-miR-5684 hsa-miR-4707-5p hsa-miR-128-3p hsa-miR-15a-5p hsa-miR-663b hsa-miR-4271 hsa-miR-202-3p hsa-miR-3663-5p hsa-miR-214-5p hsa-miR-7856-5p hsa-miR-3689b-3p hsa-miR-222-5p hsa-miR-1909-5p hsa-miR-6792-3p hsa-miR-522-3p hsa-miR-1252-3p hsa-miR-1193 hsa-miR-4514
hsa-miR-4766-3p hsa-miR-338-5p hsa-miR-548am-3p hsa-miR-5582-5p hsa-miR-8066 hsa-miR-4428 hsa-miR-6079 hsa-miR-5003-3p hsa-miR-199a-5p

microRNA set: positive regulation of catalytic activity (GO:0043085)
